UBC (Homo sapiens): relations recorded in curated interaction databases (part 2 of 3)

UBC interacts with HSP90AA1 (BioGRID) [PMID 36497031]; HSP90AB1 (BioGRID) [PMID 17550899, 26344197]; HSPA5 (DIP/BioGRID) [PMID 23314748, 26551274, 27182664, 36042349]; HSPA8 (BioGRID/HPRD) [PMID 14612456, 16169070]; HSPB1 (BioGRID) [PMID 16196087]; HSPD1 (BioGRID) [PMID 16196087, 17550899]; HSPG2 (BioGRID) [PMID 28190767]; HTT (IntAct/BioGRID) [PMID 25959826, 32814053]; HUWE1 (BioGRID) [PMID 17550899, 23314748, 25147182, 25723849, 28190767, 28943312 and 2 more]; HYDIN (BioGRID) [PMID 23314748]; HYDIN2 (BioGRID) [PMID 23314748]; IARS1 (BioGRID) [PMID 16196087]; IBTK (BioGRID) [PMID 25882842]; ICAM1 (IntAct) [PMID 17174307]; ID2 (IntAct/DIP) [PMID 26388029]; IDE (BioGRID) [PMID 21185309]; IFI16 (BioGRID) [PMID 31665637]; IFIH1 (IntAct/DIP) [PMID 17460044]; IFRD2 (IntAct) [PMID 26496610]; IGF1R (HPRD) [PMID 18632619]; IGF2BP3 (BioGRID) [PMID 16196087]; IGKV4-1 (BioGRID) [PMID 33141564]; IKBKB (BioGRID/HPRD) [PMID 16267042, 28190767]; IKBKE (IntAct/BioGRID) [PMID 18636086, 19380491, 24882218, 27622505]; IKBKG (IntAct/DIP/BioGRID/HPRD) [PMID 14695475, 16603398, 16874300, 17101977, 17363905, 17702576 and 38 more].
UBC interacts with IKZF1 (IntAct/DIP) [PMID 24292623]; IKZF3 (BioGRID) [PMID 24328678]; ILF3 (BioGRID) [PMID 28190767]; ILRUN (BioGRID) [PMID 32912065]; IMMT (IntAct/DIP) [PMID 20880836]; ING1 (IntAct/BioGRID) [PMID 18388957, 21731648]; ING2 (IntAct) [PMID 20621832]; INPPL1 (BioGRID) [PMID 19880507]; INS (BioGRID) [PMID 32457219]; INSR (IntAct/DIP) [PMID 23354051]; IP6K2 (IntAct/DIP) [PMID 21262846]; IPO5 (BioGRID) [PMID 33141564]; IPO7 (BioGRID) [PMID 16196087]; IRAK1 (IntAct) [PMID 16884718]; IRF1 (IntAct/DIP) [PMID 17942705]; IRS1 (BioGRID) [PMID 23045529]; IST1 (IntAct) [PMID 26496610]; ISX (BioGRID) [PMID 23314748]; ITCH (IntAct/DIP/BioGRID) [PMID 17592138, 19343052, 22496338, 23287719, 23644597, 25723849 and 1 more]; ITGA4 (BioGRID) [PMID 22623428]; ITGA5 (BioGRID) [PMID 15728256]; ITGAV (BioGRID) [PMID 28190767]; ITPK1 (IntAct/DIP) [PMID 22308441]; ITPR3 (IntAct) [PMID 26496610]; ITSN2 (BioGRID) [PMID 28190767].
UBC interacts with JAK2 (IntAct) [PMID 19620960]; JMJD1C (IntAct/DIP) [PMID 24240613]; JOSD1 (BioGRID) [PMID 19382171, 21118805, 23625928, 29576527]; JOSD2 (BioGRID) [PMID 21118805, 23625928, 29576527]; JUN (IntAct/DIP/BioGRID/HPRD) [PMID 8087846, 15469925, 17592138, 19343052, 20936779]; JUNB (IntAct) [PMID 19343052]; KANSL3 (HPRD) [PMID 16169070]; KAT6A (BioGRID) [PMID 26416890, 36180891]; KATNIP (IntAct) [PMID 26714646]; KCMF1 (BioGRID) [PMID 17550899]; KCNA5 (IntAct/DIP) [PMID 17261810]; KCNK3 (BioGRID) [PMID 30021884]; KCTD10 (IntAct/BioGRID) [PMID 16196087, 20360068, 26496610]; KCTD7 (BioGRID) [PMID 28190767]; KDM3B (BioGRID) [PMID 28190767]; KDR (BioGRID) [PMID 23792958]; KEAP1 (IntAct/BioGRID) [PMID 25505069, 25742418, 26496610, 28190767]; KEL (BioGRID) [PMID 23314748]; KHDRBS1 (BioGRID/HPRD) [PMID 8702753, 28190767]; KHNYN (IntAct/BioGRID) [PMID 30659753, 30857167]; KHSRP (BioGRID) [PMID 17550899]; KIAA0319L (IntAct) [PMID 18511559]; KIAA0586 (BioGRID) [PMID 23314748]; KIAA1549 (BioGRID) [PMID 31980649]; KIF21B (BioGRID) [PMID 16196087].
UBC interacts with KIF23 (IntAct) [PMID 20360068, 26496610]; KIT (IntAct) [PMID 19620960]; KLF1 (IntAct/DIP/BioGRID) [PMID 16579989, 24139988]; KLF5 (IntAct) [PMID 17320083]; KLHL11 (BioGRID) [PMID 23314748]; KLHL12 (BioGRID) [PMID 16196087, 27716508]; KLHL13 (IntAct/BioGRID) [PMID 23314748, 26496610]; KLHL7 (BioGRID) [PMID 21828050, 28190767]; KLK1 (BioGRID) [PMID 33961781]; KLK3 (BioGRID) [PMID 26186194, 28514442]; KLRG2 (BioGRID) [PMID 28514442, 33961781]; KPNB1 (BioGRID) [PMID 16196087]; KRAS (BioGRID) [PMID 34079125]; KRT5 (IntAct) [PMID 22045334]; L3MBTL1 (IntAct/DIP) [PMID 22120668]; LACTB (BioGRID) [PMID 28190767]; LAMA1 (BioGRID) [PMID 16196087, 28190767]; LAMA5 (BioGRID) [PMID 28190767]; LAMB1 (BioGRID) [PMID 8702753]; LAMC1 (BioGRID) [PMID 28190767]; LAMP1 (BioGRID) [PMID 34079125]; LAMTOR1 (BioGRID) [PMID 34079125]; LAPTM5 (BioGRID/HPRD) [PMID 15231748, 17116753]; LARP1B (BioGRID) [PMID 23314748]; LARP7 (BioGRID) [PMID 29845934].
UBC interacts with LAS1L (BioGRID) [PMID 16196087]; LAT (IntAct/DIP) [PMID 21282648]; LATS1 (IntAct) [PMID 25026211]; LATS2 (IntAct/DIP) [PMID 25026211, 25438054]; LCK (IntAct/BioGRID) [PMID 18539162]; LDHA (BioGRID) [PMID 27182664]; LDHB (BioGRID) [PMID 27182664]; LEPR (IntAct) [PMID 16482222]; LGALS9 (BioGRID) [PMID 31995728]; LGR4 (BioGRID) [PMID 24639526]; LIMA1 (BioGRID) [PMID 23314748]; LIN28B (BioGRID) [PMID 24602972]; LITAF (BioGRID) [PMID 32296183]; LMBR1L (BioGRID) [PMID 31073040]; LMNB1 (BioGRID) [PMID 16196087]; LNPK (BioGRID) [PMID 27387505, 27716508]; LOXL2 (BioGRID) [PMID 31409639]; LRP6 (IntAct/DIP) [PMID 18378904]; LRRC59 (IntAct) [PMID 26496610]; LRRK2 (IntAct/DIP) [PMID 19196961]; LRWD1 (BioGRID) [PMID 31160578]; LSM12 (BioGRID) [PMID 16196087]; LTF (BioGRID) [PMID 23314748]; LTN1 (BioGRID) [PMID 19196968, 27977889]; LUCAT1 (BioGRID) [PMID 30690837].
UBC interacts with LYN (BioGRID/HPRD) [PMID 11046148, 34079125]; MACF1 (BioGRID) [PMID 28190767]; MAD1L1 (BioGRID) [PMID 23314748]; MAEA (BioGRID) [PMID 16196087]; MAGEA2 (IntAct) [PMID 20864041]; MAGEA2B (IntAct) [PMID 20864041]; MAGEA3 (BioGRID) [PMID 31267705]; MAGEC2 (IntAct) [PMID 20864041]; MAGIX (BioGRID) [PMID 30021884]; MAGT1 (BioGRID) [PMID 33141564]; MALAT1 (BioGRID) [PMID 28973437]; MALT1 (IntAct/BioGRID) [PMID 17948050, 31980531]; MAP1LC3A (BioGRID) [PMID 24100292, 28767736]; MAP1LC3B (IntAct/BioGRID) [PMID 18083104, 28404643, 32612200]; MAP1LC3C (BioGRID) [PMID 28404643]; MAP2K2 (BioGRID) [PMID 27182664]; MAP2K4 (BioGRID) [PMID 28190767]; MAP3K1 (IntAct) [PMID 16845370]; MAP3K14 (BioGRID) [PMID 20348096]; MAP3K2 (IntAct/BioGRID) [PMID 20588253, 36736316]; MAP3K3 (BioGRID) [PMID 36736316]; MAP3K4 (IntAct) [PMID 16256071]; MAP3K7 (IntAct/BioGRID) [PMID 16845370, 19820695, 28190767, 32410369]; MAP4 (BioGRID) [PMID 23314748]; MAP4K3 (IntAct/DIP) [PMID 19587239].
UBC interacts with MAP7D1 (BioGRID) [PMID 27182664]; MAPK6 (BioGRID) [PMID 21900206, 26972000]; MAPK8 (IntAct) [PMID 31585087]; MAPRE2 (BioGRID) [PMID 28190767]; MAPT (IntAct/DIP/BioGRID/HPRD) [PMID 1723470, 14612456, 18292230, 25686248, 32812023]; MARCHF5 (IntAct) [PMID 16874301]; MARCHF6 (BioGRID) [PMID 15673284]; MARCHF7 (BioGRID) [PMID 16868077]; MARK3 (IntAct/DIP) [PMID 17726107]; MARS1 (BioGRID) [PMID 33141564]; MAST2 (HPRD) [PMID 14764729]; MATR3 (BioGRID) [PMID 16196087]; MAU2 (BioGRID) [PMID 31010829]; MAVS (IntAct/DIP) [PMID 17460044]; MBOAT7 (BioGRID) [PMID 28190767]; MCCC1 (BioGRID) [PMID 27182664]; MCL1 (IntAct/DIP) [PMID 20023629]; MCM2 (BioGRID) [PMID 25963833]; MCM5 (BioGRID) [PMID 25963833]; MDC1 (IntAct/DIP) [PMID 24240613]; MDM2 (IntAct/DIP/BioGRID/HPRD) [PMID 16023600, 17170710, 17290220, 18566590, 18632619, 19098711 and 6 more]; MDM4 (IntAct/BioGRID) [PMID 17110929, 20705607, 24755078]; MDN1 (BioGRID) [PMID 23314748]; MED15 (IntAct/HPRD) [PMID 16904669]; MEIS2 (IntAct/DIP) [PMID 25043012].
UBC interacts with MEPCE (BioGRID) [PMID 29845934, 33961781]; METTL14 (IntAct/BioGRID) [PMID 29507755]; METTL21C (BioGRID) [PMID 23349634]; METTL23 (BioGRID) [PMID 23349634]; METTL3 (IntAct/BioGRID) [PMID 29507755]; MFN2 (IntAct/DIP) [PMID 23620051]; MGST1 (BioGRID) [PMID 33141564]; MIB1 (BioGRID) [PMID 16196087, 31462741]; MICA (IntAct/DIP) [PMID 18230726]; MICAL3 (IntAct) [PMID 26496610]; MID1 (BioGRID) [PMID 11685209]; MINDY1 (BioGRID) [PMID 28082312, 29576527, 31699778, 34529927]; MINDY2 (BioGRID) [PMID 28082312, 29576527, 31699778, 34529927]; MINDY3 (BioGRID) [PMID 29576527]; MINDY4 (BioGRID) [PMID 29576527]; MITD1 (IntAct) [PMID 26496610]; MKI67 (BioGRID) [PMID 16196087]; MKRN1 (IntAct) [PMID 19536131]; MLF2 (BioGRID) [PMID 16196087]; MLH1 (BioGRID) [PMID 17148452]; MMAB (BioGRID) [PMID 33961781]; MOAP1 (IntAct/DIP) [PMID 17535899]; MORC3 (BioGRID) [PMID 28190767]; MORF4L1 (IntAct/DIP) [PMID 21706008]; MOV10 (BioGRID) [PMID 22658674].
UBC interacts with MRE11 (BioGRID) [PMID 16196087]; MRPL23 (IntAct) [PMID 26496610]; MRPL27 (BioGRID) [PMID 16196087]; MRPL37 (BioGRID) [PMID 23314748]; MRPS18B (BioGRID) [PMID 16196087]; MRPS22 (BioGRID) [PMID 16196087]; MRPS31 (BioGRID) [PMID 16196087]; MRPS35 (BioGRID) [PMID 16196087]; MRPS7 (BioGRID) [PMID 16196087]; MSN (BioGRID) [PMID 35831314]; MT1M (BioGRID) [PMID 33961781]; MTA1 (IntAct/DIP) [PMID 21555589]; MTARC1 (BioGRID) [PMID 16196087]; MTCH2 (BioGRID) [PMID 16196087, 27684187]; MTERF4 (BioGRID) [PMID 23314748]; MTHFD1 (BioGRID) [PMID 16196087]; MTHFR (BioGRID) [PMID 33961781]; MTMR4 (BioGRID) [PMID 33961781]; MTOR (BioGRID) [PMID 34171383]; MTR (BioGRID) [PMID 16196087]; MTURN (IntAct/BioGRID) [PMID 32296183]; MUC16 (BioGRID) [PMID 23314748]; MUC5B (BioGRID) [PMID 23314748]; MUL1 (IntAct/BioGRID) [PMID 19407830]; MVB12A (IntAct) [PMID 26496610].
UBC interacts with MVP (BioGRID) [PMID 28190767]; MXD1 (IntAct/DIP) [PMID 18451027]; MYBL2 (HPRD) [PMID 10871850]; MYC (IntAct/DIP/BioGRID/HPRD) [PMID 16247449, 16996503, 18413597, 19131971, 21150319, 35013218]; MYCBP (BioGRID) [PMID 28190767]; MYCBP2 (BioGRID) [PMID 16196087]; MYCN (BioGRID) [PMID 23851507, 35013218]; MYH1 (BioGRID) [PMID 16196087]; MYH9 (BioGRID) [PMID 35296779]; MYL1 (BioGRID) [PMID 28190767]; MYL3 (BioGRID) [PMID 28190767]; MYO1C (IntAct) [PMID 26496610]; MYO6 (IntAct/BioGRID) [PMID 16196087, 17550899, 26496610, 26971995, 28190767, 29398621 and 1 more]; MYOF (IntAct) [PMID 26496610]; MYSM1 (BioGRID) [PMID 17707232]; N4BP1 (IntAct/BioGRID) [PMID 19285159, 28190767, 30659753, 31319543]; N4BP2L2 (HPRD) [PMID 15039775]; NAA10 (BioGRID) [PMID 28190767]; NAA40 (BioGRID) [PMID 28514442, 33961781]; NACA (BioGRID) [PMID 16196087]; NAP1L1 (BioGRID) [PMID 16196087, 17550899, 30021884]; NAP1L4 (BioGRID) [PMID 34642328]; NARS1 (BioGRID) [PMID 16196087]; NASP (BioGRID) [PMID 16196087]; NAT10 (BioGRID) [PMID 26882543].
UBC interacts with NBEAL2 (IntAct) [PMID 29187380]; NBPF1 (BioGRID) [PMID 23314748]; NBPF10 (BioGRID) [PMID 23314748]; NBPF11 (BioGRID) [PMID 23314748]; NBPF12 (BioGRID) [PMID 23314748]; NBPF14 (BioGRID) [PMID 23314748]; NBPF8 (BioGRID) [PMID 23314748]; NBPF9 (BioGRID) [PMID 23314748]; NBR1 (IntAct/BioGRID) [PMID 19250911, 19427866, 23649778, 24692539, 24879152, 28190767 and 2 more]; NCAPG (BioGRID) [PMID 26166704]; NCDN (BioGRID) [PMID 16196087]; NCK1 (BioGRID) [PMID 21900206]; NCK2 (IntAct/BioGRID) [PMID 18539162]; NCKAP5L (BioGRID) [PMID 23314748]; NCL (BioGRID) [PMID 16196087, 35271311]; NCOA6 (BioGRID) [PMID 23314748]; NDC1 (BioGRID) [PMID 23314748]; NDN (BioGRID) [PMID 32529326]; NDUFA13 (BioGRID) [PMID 16196087]; NDUFB9 (BioGRID) [PMID 28190767]; NDUFS1 (BioGRID) [PMID 16196087]; NDUFS3 (BioGRID) [PMID 16196087]; NDUFS5 (IntAct) [PMID 26496610]; NDUFS8 (BioGRID) [PMID 28190767]; NEDD4 (IntAct/DIP/BioGRID/HPRD) [PMID 18632619, 19343052, 21399620, 23287719, 23644597, 25438670 and 3 more].
UBC interacts with NEDD4L (IntAct/BioGRID) [PMID 19343052, 20064473, 22496338, 23644597, 25752577, 28461335 and 1 more]; NEDD8 (IntAct/BioGRID) [PMID 16196087, 18274552, 19782077, 21145461, 23105008, 28292943]; NEIL3 (BioGRID) [PMID 31980815]; NEK8 (BioGRID) [PMID 23314748]; NEURL3 (BioGRID) [PMID 15936721]; NEXN (BioGRID) [PMID 33961781]; NEXN-AS1 (BioGRID) [PMID 30021884]; NFATC4 (IntAct) [PMID 19026640]; NFE2 (IntAct/DIP) [PMID 19966288]; NFE2L2 (IntAct/DIP/BioGRID) [PMID 17015834, 18757741, 25742418]; NFIA (BioGRID) [PMID 28190767]; NFKB2 (IntAct) [PMID 18617892]; NFKBIA (IntAct/DIP) [PMID 17206147, 17318178, 18539148, 18723677, 24509793]; NFX1 (BioGRID) [PMID 28190767]; NINL (BioGRID) [PMID 26485645]; NKD2 (IntAct/DIP) [PMID 18757723]; NLRP1 (BioGRID) [PMID 30021884]; NLRP7 (BioGRID) [PMID 33838681]; NMNAT2 (IntAct/DIP) [PMID 23610559]; NOD1 (BioGRID) [PMID 23300079]; NOD2 (BioGRID) [PMID 23300079]; NOP56 (BioGRID) [PMID 16196087]; NOS1 (IntAct/DIP) [PMID 23222885]; NOS2 (IntAct/DIP) [PMID 20634424]; NOTCH1 (IntAct/DIP) [PMID 17909182, 20823234, 25344755].
UBC interacts with NOTCH2 (BioGRID) [PMID 33961781]; NPEPPS (BioGRID) [PMID 33961781]; NPLOC4 (IntAct/BioGRID) [PMID 12644454, 16196087, 17070805, 17550899, 18775313, 25752573 and 4 more]; NPM1 (IntAct/BioGRID) [PMID 16196087, 18259216, 20713529]; NPTN (BioGRID) [PMID 28190767]; NR1D1 (IntAct/DIP) [PMID 20534529]; NR3C1 (BioGRID/HPRD) [PMID 11146632, 35124280]; NSFL1C (BioGRID) [PMID 16007098, 18775313, 19285159, 22990857, 28190767, 31699778 and 1 more]; NSMCE1 (BioGRID) [PMID 22992278]; NT5C1B (BioGRID) [PMID 23314748]; NTRK1 (BioGRID/HPRD) [PMID 16701206, 25921289]; NTRK2 (HPRD) [PMID 16701206]; NUB1 (BioGRID) [PMID 23649778]; NUDCD2 (BioGRID) [PMID 32665550]; NUMA1 (BioGRID) [PMID 33141564]; NUP133 (BioGRID) [PMID 16196087]; NUP37 (BioGRID) [PMID 16196087, 24981860]; NUP43 (BioGRID) [PMID 16196087]; NXF1 (BioGRID) [PMID 22658674]; NXPH4 (BioGRID) [PMID 28190767]; OBSL1 (BioGRID) [PMID 24711643]; OCIAD1 (BioGRID) [PMID 16196087]; OCLN (BioGRID) [PMID 34079125]; OGT (BioGRID) [PMID 28190767]; OPA3 (BioGRID) [PMID 28190767].
UBC interacts with OPRM1 (BioGRID) [PMID 23314748]; OPTN (IntAct/BioGRID) [PMID 17702576, 18212736, 19285159, 21408173, 21617041, 21862579 and 14 more]; OR7G3 (BioGRID) [PMID 23314748]; OSBPL5 (IntAct) [PMID 26496610]; OSBPL8 (BioGRID) [PMID 28190767]; OTOG (BioGRID) [PMID 23314748]; OTUB1 (IntAct/DIP/BioGRID) [PMID 11689694, 17550899, 18954305, 19211026, 20622874, 22325355 and 26 more]; OTUB2 (BioGRID) [PMID 18954305, 23827681, 25590432, 29576527, 31494268]; OTUD1 (BioGRID) [PMID 23827681, 29576527]; OTUD3 (BioGRID) [PMID 23827681, 27066941, 29576527, 34129829]; OTUD4 (BioGRID) [PMID 23827681, 25944111, 28190767, 29576527]; OTUD5 (IntAct/DIP/BioGRID) [PMID 17991829, 22245969, 23827681, 28190767, 29576527, 30659753 and 3 more]; OTUD6A (BioGRID) [PMID 23827681]; OTUD6B (BioGRID) [PMID 29576527, 33141564]; OTUD7A (BioGRID) [PMID 23827681, 29576527, 31699778]; OTUD7B (BioGRID) [PMID 20622874, 22179831, 23827681, 25723849, 25752577, 26876099 and 7 more]; OTULIN (BioGRID) [PMID 23708998, 23746843, 23827681, 24726327, 25527291, 28319114 and 6 more]; P4HTM (BioGRID) [PMID 23314748]; PABPC1 (BioGRID) [PMID 33141564]; PABPC4 (BioGRID) [PMID 16196087, 28190767]; PABPN1 (BioGRID) [PMID 16196087]; PALB2 (IntAct/DIP) [PMID 26649820]; PANX1 (BioGRID) [PMID 34079125]; PARP1 (IntAct) [PMID 19779455]; PARP10 (BioGRID) [PMID 23575687, 24695737].
UBC interacts with PC (BioGRID) [PMID 27182664]; PCBP2 (BioGRID) [PMID 16196087, 28190767]; PCCA (BioGRID) [PMID 27182664]; PCCB (BioGRID) [PMID 27182664]; PCGF2 (IntAct) [PMID 20601937]; PCID2 (BioGRID) [PMID 16196087]; PCK1 (BioGRID) [PMID 21726808]; PCMT1 (BioGRID) [PMID 16196087, 27182664]; PCMTD1 (BioGRID) [PMID 28190767]; PCNA (IntAct/DIP/BioGRID/HPRD) [PMID 15149598, 18316726, 18719106, 21422291, 34642328, 35271311]; PDCD2 (IntAct) [PMID 19146857]; PDCD4 (DIP) [PMID 19946272]; PDCD6 (BioGRID) [PMID 27716508]; PDCD6IP (IntAct/BioGRID) [PMID 26496610, 28190767, 33141564]; PDE12 (BioGRID) [PMID 16196087, 23314748, 28190767]; PDE6D (DIP) [PMID 26455799]; PDGFRB (IntAct/DIP) [PMID 21245321]; PDHA1 (BioGRID) [PMID 16196087]; PDIA3 (BioGRID) [PMID 35831314]; PDLIM5 (BioGRID) [PMID 33141564]; PDS5A (BioGRID) [PMID 23314748]; PEDS1 (BioGRID) [PMID 20420830]; PEF1 (BioGRID) [PMID 16196087, 27716508]; PELI1 (BioGRID) [PMID 19264966, 21204785]; PES1 (BioGRID) [PMID 26344197].
UBC interacts with PEX1 (BioGRID) [PMID 35271311]; PEX10 (IntAct) [PMID 26496610]; PEX14 (BioGRID) [PMID 34079125, 35271311]; PEX5 (IntAct/DIP) [PMID 26344566]; PF4V1 (BioGRID) [PMID 30021884]; PFKFB2 (BioGRID) [PMID 16196087]; PFKFB3 (IntAct/DIP) [PMID 20921411]; PFKM (BioGRID) [PMID 27182664]; PFKP (BioGRID) [PMID 27182664]; PFN1 (IntAct/DIP) [PMID 22801503]; PGAM2 (BioGRID) [PMID 24567357]; PGAM5 (IntAct) [PMID 26496610]; PHACTR4 (IntAct) [PMID 26496610]; PHB1 (IntAct/BioGRID) [PMID 16196087, 20134482]; PHF20L1 (BioGRID) [PMID 23314748]; PHF3 (BioGRID) [PMID 30021884]; PHGDH (BioGRID) [PMID 16196087]; PHLDB1 (IntAct) [PMID 26496610]; PHLDB2 (IntAct) [PMID 26496610]; PHPT1 (BioGRID) [PMID 28190767]; PIAS1 (BioGRID) [PMID 34537242]; PIK3C2B (BioGRID) [PMID 28190767]; PIK3R1 (BioGRID) [PMID 26839216]; PIN1 (HPRD) [PMID 16118204]; PINK1 (IntAct/DIP/BioGRID) [PMID 19966284, 23620051, 24751536, 24784582, 25474007, 25847540 and 5 more].
UBC interacts with PIP5K1C (BioGRID) [PMID 23572508]; PJA1 (BioGRID) [PMID 16196087]; PKM (BioGRID) [PMID 27182664]; PLA2G10 (BioGRID) [PMID 28514442, 33961781]; PLAA (IntAct/BioGRID) [PMID 18775313, 19423704, 27753622]; PLEC (BioGRID) [PMID 28190767]; PLEKHA4 (BioGRID) [PMID 31091453]; PLEKHB2 (IntAct/BioGRID) [PMID 32296183]; PLSCR4 (IntAct/BioGRID) [PMID 32296183]; PML (IntAct/BioGRID) [PMID 21840486, 34795231]; PMS1 (BioGRID) [PMID 17148452]; PMS2 (BioGRID) [PMID 17148452, 28190767]; PNMA8A (BioGRID) [PMID 16196087]; PNPLA5 (BioGRID) [PMID 28514442, 33961781]; PODXL (BioGRID) [PMID 30407695]; POLH (IntAct/BioGRID/HPRD) [PMID 16357261, 16763556, 17304240, 20129057, 25766642, 31699778]; POLI (IntAct/BioGRID/HPRD) [PMID 16763556, 20159559, 23248005, 30659753, 31699778]; POLL (IntAct) [PMID 18688254]; POLR1C (BioGRID) [PMID 16196087]; POLR2C (BioGRID) [PMID 16196087, 28190767]; POP5 (BioGRID) [PMID 23314748]; PPA1 (BioGRID) [PMID 28190767]; PPARG (BioGRID) [PMID 23250430]; PPIH (BioGRID) [PMID 16196087]; PPL (BioGRID) [PMID 23314748].
UBC interacts with PPM1D (BioGRID) [PMID 23314748]; PPP1CA (BioGRID) [PMID 34642328]; PPP1CB (BioGRID) [PMID 16196087]; PPP1R12A (BioGRID) [PMID 33961781]; PPP1R13B (BioGRID) [PMID 33961781]; PPP2R1A (BioGRID) [PMID 16196087]; PPP6R1 (BioGRID) [PMID 16196087]; PRAME (BioGRID) [PMID 21822215]; PRDX1 (BioGRID) [PMID 27182664]; PRDX2 (BioGRID) [PMID 27182664]; PRDX3 (IntAct/BioGRID) [PMID 26496610, 27182664]; PRDX4 (BioGRID) [PMID 28190767]; PRDX6 (BioGRID) [PMID 27182664]; PRKAB1 (IntAct) [PMID 18480843]; PRKAR1A (BioGRID) [PMID 16196087]; PRKCA (IntAct) [PMID 18566587]; PRKCB (IntAct/BioGRID) [PMID 31980649]; PRKCI (BioGRID) [PMID 28190767]; PRKN (IntAct/DIP/BioGRID/HPRD) [PMID 15105460, 16096643, 22724072, 23620051, 23670163, 23861750 and 21 more]; PRPF19 (BioGRID) [PMID 16196087]; PRPF4 (BioGRID) [PMID 16196087]; PRPF8 (BioGRID) [PMID 20595234]; PRR23B (BioGRID) [PMID 23314748]; PSAT1 (BioGRID) [PMID 16196087]; PSD (IntAct) [PMID 20339350].
UBC interacts with PSEN1 (BioGRID) [PMID 24399296, 25959826]; PSMA1 (BioGRID) [PMID 16196087, 35271311]; PSMA2 (BioGRID) [PMID 16196087]; PSMA3 (BioGRID) [PMID 16196087]; PSMA4 (IntAct/DIP) [PMID 19581590]; PSMA5 (BioGRID) [PMID 16196087, 35271311]; PSMA6 (IntAct/DIP/BioGRID) [PMID 16196087, 19581590, 30659753, 35271311]; PSMA7 (BioGRID) [PMID 16196087]; PSMB1 (BioGRID) [PMID 16196087]; PSMB2 (BioGRID) [PMID 16196087, 22939629, 32723828]; PSMB5 (BioGRID) [PMID 16196087]; PSMB6 (BioGRID) [PMID 16196087]; PSMB7 (BioGRID) [PMID 16196087]; PSMC1 (BioGRID) [PMID 16196087, 28190767, 33141564, 35271311]; PSMC2 (IntAct/DIP/BioGRID) [PMID 19581590, 24743594, 28190767, 33141564]; PSMC3 (BioGRID) [PMID 16196087, 24743594, 28190767, 33141564]; PSMC4 (BioGRID) [PMID 16196087, 28190767, 32157086, 33141564]; PSMC5 (BioGRID) [PMID 14706819, 16196087, 28190767, 33141564, 35271311]; PSMC6 (IntAct/BioGRID) [PMID 16196087, 23706739, 28190767, 33141564, 35271311]; PSMD1 (IntAct/BioGRID) [PMID 18497817, 18497827, 24743594, 28190767, 31064842, 33141564]; PSMD10 (BioGRID) [PMID 16196087, 28190767]; PSMD11 (BioGRID) [PMID 16196087, 28190767, 33141564, 35271311]; PSMD12 (BioGRID) [PMID 16196087, 28190767, 33141564, 35271311]; PSMD13 (BioGRID) [PMID 28190767]; PSMD14 (BioGRID) [PMID 16196087, 27428775, 28190767, 30745168, 34642328, 35530310 and 1 more].
UBC interacts with PSMD2 (IntAct/DIP/BioGRID) [PMID 26912900, 28190767, 30664872, 33141564]; PSMD3 (BioGRID) [PMID 28190767, 33141564]; PSMD4 (IntAct/DIP/BioGRID/HPRD) [PMID 8570649, 9488668, 12095625, 14585839, 15826667, 16007098 and 22 more]; PSMD5 (BioGRID) [PMID 8576261, 28190767, 33141564]; PSMD6 (BioGRID) [PMID 28190767]; PSMD7 (DIP/BioGRID) [PMID 16196087, 19581590, 28190767, 34642328, 36114200]; PSMD8 (BioGRID) [PMID 16196087, 28190767]; PSME1 (IntAct) [PMID 23706739]; PSME3 (BioGRID) [PMID 16196087, 29934401]; PSMG1 (BioGRID) [PMID 27182664]; PTBP1 (BioGRID) [PMID 16196087]; PTCRA (BioGRID) [PMID 22795130]; PTEN (IntAct/DIP/BioGRID) [PMID 18716620, 24656772, 24798731, 26280536]; PTH1R (BioGRID) [PMID 23314748]; PTH2R (BioGRID) [PMID 33961781]; PTOV1 (BioGRID) [PMID 23314748]; PTPN14 (BioGRID) [PMID 22948661]; PTPN2 (BioGRID) [PMID 28190767]; PTPN23 (BioGRID) [PMID 26456826, 34761192]; PTPN5 (BioGRID) [PMID 20427654]; PTPN6 (BioGRID) [PMID 22366090]; PTX3 (BioGRID) [PMID 33961781]; PURA (BioGRID) [PMID 16196087]; PUS7L (BioGRID) [PMID 23314748]; PXMP2 (BioGRID) [PMID 34079125].
UBC interacts with PYCR3 (BioGRID) [PMID 27182664]; PYGB (BioGRID) [PMID 33141564]; PYGL (BioGRID) [PMID 16196087, 33141564]; R3HDM4 (BioGRID) [PMID 23314748]; RAB2A (BioGRID) [PMID 26344197, 34079125]; RAB33B (IntAct/DIP) [PMID 27049943]; RAB35 (BioGRID) [PMID 34079125]; RAB5C (BioGRID) [PMID 34079125]; RABEP1 (BioGRID) [PMID 23314748, 28190767]; RABEP2 (BioGRID) [PMID 23314748, 28190767]; RABGEF1 (IntAct/BioGRID/HPRD) [PMID 15143060, 16407276, 16499958, 17341663, 21356307, 22428841 and 6 more]; RAC1 (IntAct/BioGRID) [PMID 20936779, 31980649]; RACGAP1 (IntAct) [PMID 20360068, 26496610]; RAD18 (BioGRID) [PMID 16196087, 17550899, 19285159, 20935496, 22343915, 22742833 and 2 more]; RAD21 (BioGRID) [PMID 22145905, 31010829]; RAD23A (IntAct/DIP/BioGRID/HPRD) [PMID 12643283, 14621999, 15004330, 15949443, 16007098, 16405905 and 22 more]; RAD23B (IntAct/BioGRID/HPRD) [PMID 12832454, 16196087, 16712842, 18497817, 20059542, 23314748 and 6 more]; RAE1 (BioGRID) [PMID 16196087]; RAG1 (BioGRID) [PMID 12629039]; RALBP1 (IntAct) [PMID 17703191]; RANBP9 (BioGRID) [PMID 16196087]; RAP2C (BioGRID) [PMID 33141564]; RAPGEF2 (BioGRID) [PMID 25332235]; RARA (BioGRID) [PMID 16196087, 20713529]; RARS1 (BioGRID) [PMID 16196087].
UBC interacts with RASAL2 (BioGRID) [PMID 23314748]; RB1CC1 (BioGRID) [PMID 22751121]; RBBP4 (BioGRID) [PMID 16196087]; RBBP8 (BioGRID) [PMID 24794430, 24794434]; RBCK1 (IntAct/DIP/BioGRID) [PMID 17006537, 18303026, 19796170, 20005846, 21455181, 22139374 and 7 more]; RBM12 (BioGRID) [PMID 16196087]; RBM3 (BioGRID) [PMID 16196087]; RBM39 (BioGRID) [PMID 16196087, 28302793]; RBM45 (IntAct/BioGRID) [PMID 26496610, 26979993]; RBX1 (IntAct) [PMID 24949976]; RC3H2 (BioGRID) [PMID 26489670]; RCC1 (BioGRID) [PMID 27182664]; RCHY1 (IntAct/DIP/BioGRID) [PMID 17568776, 19043414, 20452352]; RDH12 (IntAct) [PMID 20006610]; RDX (IntAct) [PMID 37100772]; RECQL (BioGRID) [PMID 28190767]; RECQL4 (BioGRID) [PMID 29229926]; RELA (IntAct/BioGRID) [PMID 17183367, 19262565, 19270718, 19322197, 25486460]; REST (IntAct/DIP/BioGRID) [PMID 18354483, 18818083]; REV1 (BioGRID) [PMID 21690293, 31699778]; REXO1 (BioGRID) [PMID 30021884]; REXO4 (BioGRID) [PMID 16196087]; RFC1 (BioGRID) [PMID 28190767]; RFC2 (BioGRID) [PMID 16196087]; RFC3 (BioGRID) [PMID 16196087].
UBC interacts with RFC5 (BioGRID) [PMID 16196087]; RFWD3 (IntAct/DIP) [PMID 20173098]; RGPD3 (BioGRID) [PMID 23314748]; RGS2 (IntAct/DIP/BioGRID) [PMID 21900206, 25766235]; RGS20 (BioGRID) [PMID 33961781]; RHBDD1 (BioGRID) [PMID 31177093]; RHBDD3 (BioGRID) [PMID 16196087]; RHOA (IntAct/BioGRID) [PMID 15710384, 25411243]; RHOB (BioGRID) [PMID 34079125]; RHOT1 (IntAct/DIP) [PMID 24896179]; RHOT2 (IntAct/BioGRID) [PMID 28514442, 33961781]; RIGI (IntAct/DIP/BioGRID) [PMID 17460044, 18636086, 20403326, 23264040, 24590070, 34471099]; RIMKLB (BioGRID) [PMID 16196087]; RIN3 (IntAct) [PMID 32552912]; RING1 (IntAct) [PMID 20601937]; RIOK3 (BioGRID) [PMID 16196087, 19285159, 28190767, 31494268]; RIPK1 (IntAct/DIP/BioGRID) [PMID 19060883, 20577214, 25423073, 25715336, 26017671]; RIPK2 (BioGRID) [PMID 23437331]; RLIM (BioGRID) [PMID 16196087, 32416094]; RNF10 (IntAct) [PMID 26496610]; RNF11 (BIND/IntAct/BioGRID/HPRD) [PMID 14755250, 15231748]; RNF111 (BioGRID) [PMID 26656854]; RNF113A (BioGRID) [PMID 35819319]; RNF114 (IntAct/BioGRID) [PMID 16196087, 18364390, 19285159, 30659753]; RNF115 (BioGRID) [PMID 18819927, 31494268].
UBC interacts with RNF123 (BioGRID) [PMID 28190767]; RNF125 (BioGRID) [PMID 17990982]; RNF126 (BioGRID) [PMID 16196087, 22992278, 29167269]; RNF130 (BioGRID) [PMID 16549277]; RNF144A (BioGRID) [PMID 28943312]; RNF144B (BioGRID) [PMID 28943312]; RNF145 (BioGRID) [PMID 29374057]; RNF151 (BioGRID) [PMID 22992278]; RNF168 (IntAct/DIP/BioGRID) [PMID 22266820, 22742833, 26503038, 28240985, 28406400, 29330428 and 1 more]; RNF169 (BioGRID) [PMID 22733822, 22742833, 28406400, 30773093, 31699778]; RNF181 (BioGRID) [PMID 26711259]; RNF182 (BioGRID) [PMID 18298843]; RNF185 (BioGRID) [PMID 17558393, 32738194]; RNF19B (BioGRID) [PMID 16196087]; RNF2 (IntAct/DIP/BioGRID) [PMID 21179169, 22493164]; RNF20 (BioGRID) [PMID 17550899]; RNF213 (BioGRID) [PMID 16196087, 34599178]; RNF216 (BioGRID) [PMID 31087003]; RNF216P1 (BioGRID) [PMID 33961781]; RNF25 (BioGRID) [PMID 16196087]; RNF31 (IntAct/DIP/BioGRID) [PMID 17006537, 20005846, 21455180, 21455181, 22158122, 22791023 and 16 more]; RNF38 (BioGRID) [PMID 25801170]; RNF4 (BioGRID) [PMID 24714598, 26148049, 32733036]; RNF5 (IntAct/DIP/BioGRID) [PMID 12861019, 17206147, 20152160]; RNF8 (IntAct/DIP/BioGRID) [PMID 22266820, 25909880, 26285145, 35831895].